Organism: Homo sapiens
Source: Gene Ontology annotations
Aspect: biological process
Evidence codes: IMP mutant phenotype; ISS sequence or structural similarity

Genes annotated directly (3):
- CAMK1 (calcium/calmodulin dependent protein kinase I): involved in, IMP PMID:18184567
- SHANK3 (SH3 and multiple ankyrin repeat domains 3): involved in, ISS
- FRMPD4 (FERM and PDZ domain containing 4): involved in, IMP PMID:19118189

GO term: positive regulation of synapse structural plasticity
Any process that activates, maintains or increases the frequency, rate or extent of synaptic structural plasticity.
Identifier: GO:0051835
Synonyms: up regulation of synapse structural plasticity; up-regulation of synapse structural plasticity; upregulation of synapse structural plasticity
Parent terms: is a positive regulation of cellular component organization; is a regulation of synapse structural plasticity
